ISOXAZOLE
Homo sapiens, DSigDB

Evidence: text mining of abstracts

Genes named with it (2):
- PTGS1 (prostaglandin-endoperoxide synthase 1): PMID 23651359, 23651359, 24531199, 24531199, 22278975
- SLC52A2 (solute carrier family 52 member 2): PMID 24042010, 23063517, 24332487, 23498915, 22437115, 24476391
